# chromatin silencing (GO:0006342)

Organism: Drosophila melanogaster
Source: FlyEnrichr library GO Biological Process GeneRIF Predicted zscore
Set type: genes predicted for the term from their co-expression with genes already linked to it

Genes (24):
- mod(mdg4) (modifier of mdg4)
- Snr1 (Snf5-related 1)
- dUTPase (Deoxyuridine triphosphatase)
- Cdk1 (Cyclin-dependent kinase 1)
- pch2 (pachytene checkpoint 2)
- Art1 (Arginine methyltransferase 1)
- Mcm10 (Minichromosome maintenance 10)
- Cul1 (Cullin 1)
- Caf1-55 (Chromatin assembly factor 1, p55 subunit)
- dup (double parked)
- CoRest (CoRest)
- His2Av (Histone H2A variant)
- Cdc6 (Cell division cycle 6)
- TFAM (mitochondrial transcription factor A)
- Spc25 (Spc25)
- asl (asterless)
- MRG15 (MORF-related gene 15)
- pea (peanuts)
- asun (asunder)
- polo (polo)
- Hpf1 (Histone PARylation factor 1)
- Sse (Separase)
- CycD (Cyclin D)
- sub (subito)
